Disease: ectodermal dysplasia 10A
Species: Homo sapiens
Database: Alliance of Genome Resources disease annotations
Description: A hypohidrotic ectodermal dysplasia that has material basis in heterozygous mutation in the EDAR gene on chromosome 2q13.
Identifier: DOID:0111663
Synonyms: anhidrotic ectodermal dysplasia 3; autosomal dominant ectodermal dysplasia-10A; autosomal dominant ectodermal dysplasia 10A, hypohidrotic/hair/tooth type; AUTOSOMAL DOMINANT HYPOHIDROTIC ECTODERMAL DYSPLASIA; AUTOSOMAL DOMINANT HYPOHIDROTIC ECTODERMAL DYSPLASIA SYNDROME; ECTD10A
Parent terms: is a autosomal dominant disease; is a hypohidrotic ectodermal dysplasia
Evidence codes: IAGP association of genotype and phenotype

Associated genes (1):
- EDAR (ectodysplasin A receptor): implicated, IAGP PMID:10431241; IAGP
